Gene list: in utero embryonic development
Species: Homo sapiens
Database: Harmonizome dataset GO Biological Process Annotations 2015
Description: The process whose specific outcome is the progression of the embryo in the uterus over time, from formation of the zygote in the oviduct, to birth. An example of this process is found in Mus musculus. (Gene Ontology, GO_0001701)
Link: http://amigo.geneontology.org/amigo/term/GO:0001701
Set type: biological process

Genes (215):
ACVR1, ACVR1B, ACVRL1, ADAM10, ADAR, ADD1, ALKBH1, AMOT, ANGPT1, ANKRD11, APBA1, APBA2, APBA3, APOB, ARNT2, ATP7A, AXIN1, B9D1, BCL2L1, BCL2L11, BMP2, BMPR1A, BRK1, BTF3, C2CD3,
C5, C6, CCM2, CCNB1, CCNB2, CCNK, CERT1, CHD7, CHD8, COPS3, COQ7, CRIPTO, CTNNB1, DAB2, DDX5, DSC3, DUSP3, EDN1, EDNRA, EGFL8, EIF2S2, EIF4E2, ELL, EMX1, ENDOG,
EPB41L5, EPN1, EPN2, ERCC2, ETNK2, FGFR1, FGFR2, FLCN, FLVCR1, FOSL1, FOXA2, FOXC1, FOXD3, FOXF1, FUT8, GABPA, GATA1, GATA3, GATA4, GATA6, GATAD2A, GDF3, GJA1, GJB3, GLI2,
GLI3, GNA12, GNA13, GRHL2, GRIN2B, HAND2, HCN4, HEG1, HES3, HHEX, HINFP, HSD17B2, ICMT, IHH, INPP5B, INPP5K, INSL3, ITGB1, JAG2, KAT2A, KDM1A, KDM6A, KEAP1, KIDINS220, KLF1,
KLF2, LIG4, LMX1B, LY6E, MAFF, MAFG, MAN2A1, MAPK8IP3, MBD3, MBNL1, MECOM, MGAT1, MIB1, MRTFB, MSH2, MSX1, MTSS1, MYB, MYH10, MYH6, MYH9, MYO1E, NCKAP1, NLRP5, NMT1,
NOG, NOS3, NOTCH1, NOTCH2, OCRL, OOEP, PCGF2, PCNT, PDGFRA, PDGFRB, PEG3, PITPNB, PITX2, PKD1, PLCG1, PLOD3, POLE, PTCH1, PTPRR, PYGO2, RARRES2, RBBP6, RCN1, RDH10, RESP18,
RIC8A, RNASEH2B, RPA1, RPGRIP1L, RRN3, RTCB, RUNX1, RXRA, RXRB, SCO2, SEC24D, SIN3A, SLC30A1, SLC34A2, SLIT2, SMAD2, SMAD3, SMAD4, SMO, SOX10, SOX18, SOX5, SOX6, SOX8, SP2,
SPEG, SRSF1, STIL, SYF2, SYVN1, TAB1, TANC2, TAPT1, TBX3, TCTN1, TERF2, TGFB3, TGFBR1, TGFBR2, TIE1, TMEM100, TP53, TPM1, TSHZ3, TWIST1, UBE2A, UBE2B, UBR3, USP9X, VEGFA,
WDR19, WDTC1, WNT3A, WNT7B, WNT9B, XRCC2, XRCC4, YBX1, YBX3, ZBTB18, ZFAND5, ZFP42, ZFPM2, ZMIZ1, ZNF335
